autosomal dominant nonsyndromic deafness 41
Danio rerio, Alliance of Genome Resources disease annotations

An autosomal dominant nonsyndromic deafness that is characterized by postlingual onset with flat progressive hearing loss and has material basis in autosomal dominant inheritance of heterozygous mutation in the purinergic receptor P2X 2 gene (P2RX2) on chromosome 12q24.

Identifier: DOID:0110567
Synonyms: autosomal dominant deafness 41; AUTOSOMAL DOMINANT NONSYNDROMIC HEARING LOSS 41; DFNA41; P2RX2-related condition
Parent terms: is a autosomal dominant nonsyndromic deafness
Evidence codes: IEA electronic annotation

Associated genes (1):
- p2rx2 (purinergic receptor P2X, ligand-gated ion channel, 2): implicated via orthology, IEA based on P2RX2 (Hsa), P2rx2 (Mmu)
